microRNA set: positive regulation of cell size
Species: Homo sapiens
Database: miEAA, miRPathDB GO Biological process mature

microRNAs (3):
- hsa-miR-29a-3p
- hsa-miR-195-5p
- hsa-miR-155-5p
